microRNA set: UCAGACA
Species: Mus musculus
Database: miEAA, miRBase Seed family mature

microRNAs (1):
mmu-miR-717
